Organism: Homo sapiens
Source: Enrichr library Enrichr Users Contributed Lists 2020
Set type: gene lists contributed by users
Resource: https://maayanlab.cloud/Enrichr

Genes (53):
- SERPINA1 (serpin family A member 1)
- CYP1B1 (cytochrome P450 family 1 subfamily B member 1)
- SYT8 (synaptotagmin 8)
- MYLK (myosin light chain kinase)
- LOXL2 (lysyl oxidase like 2)
- NEAT1 (nuclear paraspeckle assembly transcript 1)
- SCPEP1 (serine carboxypeptidase 1)
- AKR1C3 (aldo-keto reductase family 1 member C3)
- SAA1 (serum amyloid A1)
- SELENOP (selenoprotein P)
- SNCG (synuclein gamma)
- CD74 (CD74 molecule)
- CTSD (cathepsin D)
- AKR1C2 (aldo-keto reductase family 1 member C2)
- MXD4 (MAX dimerization protein 4)
- CCND2 (cyclin D2)
- CYBA (cytochrome b-245 alpha chain)
- DUSP1 (dual specificity phosphatase 1)
- FYB1 (FYN binding protein 1)
- FOSB (FosB proto-oncogene, AP-1 transcription factor subunit)
- TLR2 (toll like receptor 2)
- CENPW (centromere protein W)
- AKR1C4 (aldo-keto reductase family 1 member C4)
- SAA2 (serum amyloid A2)
- BHLHE41 (basic helix-loop-helix family member e41)
- LIPA (lipase A, lysosomal acid type)
- C3 (complement C3)
- TNFAIP2 (TNF alpha induced protein 2)
- RARRES1 (retinoic acid receptor responder 1)
- NNMT (nicotinamide N-methyltransferase)
- SCGB1A1 (secretoglobin family 1A member 1)
- AKR1C1 (aldo-keto reductase family 1 member C1)
- DHRS3 (dehydrogenase/reductase 3)
- PAM (peptidylglycine alpha-amidating monooxygenase)
- PSAP (prosaposin)
- PSCA (prostate stem cell antigen)
- SLC26A2 (solute carrier family 26 member 2)
- APOE (apolipoprotein E)
- NQO1 (NAD(P)H quinone dehydrogenase 1)
- PROM2 (prominin 2)
- CXCL6 (C-X-C motif chemokine ligand 6)
- MIA (MIA SH3 domain containing)
- CXCL5 (C-X-C motif chemokine ligand 5)
- SMIM22 (small integral membrane protein 22)
- BPIFA1 (BPI fold containing family A member 1)
- F2R (coagulation factor II thrombin receptor)
- IL6 (interleukin 6)
- MMP7 (matrix metallopeptidase 7)
- FBXO32 (F-box protein 32)
- TXNIP (thioredoxin interacting protein)
- PDCD4 (programmed cell death 4)
- SCGB3A1 (secretoglobin family 3A member 1)
- PCSK1N (proprotein convertase subtilisin/kexin type 1 inhibitor)

Gene list: basal 2 COPD Vs control
